# immunodeficiency 72

Organism: Rattus norvegicus
Source: Alliance of Genome Resources disease annotations
Evidence codes: IEA electronic annotation

A combined immunodeficiency characterized by onset in the first year of life of recurrent infections or systemic inflammation, increased susceptibility to bacterial and viral infections, development of atopy or allergies, hepatosplenomegaly, lymphoproliferation and variable immune cell abnormalities that has material basis in homozygous or compound heterozygous mutation in the NCKAP1L gene on chromosome 12q13.1-q13.2.

Associated genes (1):
- Nckap1l (NCK associated protein 1 like): implicated via orthology, IEA based on NCKAP1L (Hsa)

Identifier: DOID:0112015
Synonyms: IMD72; immunodeficiency 72 with autoinflammation; immunodeficiency 72 with autoinflammation and lymphoproliferation; NCKAP1L-RELATED CONDITION
Parent terms: is a autosomal recessive disease; is a combined immunodeficiency
